# intestinal schistosomiasis

Organism: Homo sapiens
Source: Harmonizome dataset DISEASES Text-mining Gene-Disease Association Evidence Scores
Set type: disease
Association: gene-disease associations from automated text-mining of biomedical literature
Measurement: association by text-mining

A schistosomiasis that involves parasitic infection of the intestine caused by Schistosoma mansoni, Schistosoma intercalatum or Schistosomiasis japonicum. The symptoms include fever, cough, abdominal pain, diarrhea, hepatosplenomegaly, colonic polyposis with bloody diarrhea and eosinophilia. (Human Disease Ontology, DOID_0050597)

Genes (83):
- EPGN (epithelial mitogen)
- MRGPRF (MAS related GPR family member F)
- MRGPRE (MAS related GPR family member E)
- SRCIN1 (SRC kinase signaling inhibitor 1)
- GSTA3 (glutathione S-transferase alpha 3)
- GSTA2 (glutathione S-transferase alpha 2)
- GSTA4 (glutathione S-transferase alpha 4)
- GSTA1 (glutathione S-transferase alpha 1)
- MRGPRD (MAS related GPR family member D)
- TXNDC9 (thioredoxin domain containing 9)
- BUD31 (BUD31 spliceosome associated protein)
- MAPKAP1 (MAPK associated protein 1)
- ACSM2A (acyl-CoA synthetase medium chain family member 2A)
- TSPAN2 (tetraspanin 2)
- TPM3 (tropomyosin 3)
- TPI1 (triosephosphate isomerase 1)
- CD4 (CD4 molecule)
- CCL24 (C-C motif chemokine ligand 24)
- CD79A (CD79a molecule)
- STAT6 (signal transducer and activator of transcription 6)
- POLI (DNA polymerase iota)
- MIR223 (microRNA 223)
- GOT2 (glutamic-oxaloacetic transaminase 2)
- TCHH (trichohyalin)
- IL22RA1 (interleukin 22 receptor subunit alpha 1)
- TACSTD2 (tumor associated calcium signal transducer 2)
- IL2 (interleukin 2)
- GAPDH (glyceraldehyde-3-phosphate dehydrogenase)
- CHRM2 (cholinergic receptor muscarinic 2)
- KPNA2 (karyopherin subunit alpha 2)
- CXCL2 (C-X-C motif chemokine ligand 2)
- CCN6 (cellular communication network factor 6)
- LGMN (legumain)
- SSTR4 (somatostatin receptor 4)
- TGFB1 (transforming growth factor beta 1)
- IL17A (interleukin 17A)
- TXN (thioredoxin)
- AIF1 (allograft inflammatory factor 1)
- SSTR3 (somatostatin receptor 3)
- HSPA4 (heat shock protein family A (Hsp70) member 4)
- CRYBB2 (crystallin beta B2)
- MMP9 (matrix metallopeptidase 9)
- ARPP21 (cAMP regulated phosphoprotein 21)
- LGALS9 (galectin 9)
- IL4 (interleukin 4)
- ROM1 (retinal outer segment membrane protein 1)
- LAP3 (leucine aminopeptidase 3)
- ARG1 (arginase 1)
- MCF2 (MCF.2 cell line derived transforming sequence)
- CXCL14 (C-X-C motif chemokine ligand 14)
- CRYGD (crystallin gamma D)
- TIMP1 (TIMP metallopeptidase inhibitor 1)
- SSTR1 (somatostatin receptor 1)
- TLR6 (toll like receptor 6)
- IL13 (interleukin 13)
- IL23A (interleukin 23 subunit alpha)
- PRDX6 (peroxiredoxin 6)
- IL33 (interleukin 33)
- CD8B (CD8 subunit beta)
- HSD17B6 (hydroxysteroid 17-beta dehydrogenase 6)
- CDIPT (CDP-diacylglycerol--inositol 3-phosphatidyltransferase)
- HSPA9 (heat shock protein family A (Hsp70) member 9)
- ALPG (alkaline phosphatase, germ cell)
- ALPP (alkaline phosphatase, placental)
- ALPL (alkaline phosphatase, biomineralization associated)
- IL22 (interleukin 22)
- HSPA5 (heat shock protein family A (Hsp70) member 5)
- CHI3L1 (chitinase 3 like 1)
- SST (somatostatin)
- IFNGR1 (interferon gamma receptor 1)
- THY1 (Thy-1 cell surface antigen)
- PRDX1 (peroxiredoxin 1)
- CCN2 (cellular communication network factor 2)
- ALB (albumin)
- CYLD (CYLD lysine 63 deubiquitinase)
- CCL19 (C-C motif chemokine ligand 19)
- TLR1 (toll like receptor 1)
- TFR2 (transferrin receptor 2)
- TAGLN (transgelin)
- F2 (coagulation factor II, thrombin)
- LPO (lactoperoxidase)
- PI3 (peptidase inhibitor 3)
- CCL3 (C-C motif chemokine ligand 3)
